Relations of Homo sapiens ERF in MSigDB transcription factor motif sets, through Pathway Commons

ERF has its expression controlled by ATF1; ATF2; ATF6; CEBPA; CEBPB; CREB1; E2F1; E4F1; EGR1; EGR2; EGR3; EGR4; ELF1; ETS2; GABPA; GABPB2; GATA4; GTF3A; HIF1A; HLF; MAZ; MYC; MYOD1; MYOG; NF1.
ERF has its expression controlled by NFIL3; PAX2; PAX4; PCBP1; PPARA; REPIN1; RXRA; SP1; SPI1; SREBF1; STAT1; STAT4; STAT6; TCF3; TEF; TFAP2A; TFAP2C; TFAP4; TFDP1.